# Adrenal Hyperplasia

Organism: Homo sapiens
Source: Enrichr library GeDiPNet 2023
Set type: genes associated with a disease
Resource: http://gedipnet.bicnirrh.res.in/

Genes (16):
AIRE, CACNA1D, CDH23, CYP11B1, CYP11B2, CYP17A1, CYP21A2, HSD3B2, KCNJ5, NR3C1, PDE11A, PDE8B, PRKACA, PRKAR1A, TBC1D24, USP8
